Phenotype: centrosome dynamics variant
Species: Caenorhabditis elegans
Database: WormBase phenotype annotations
Description: Animals vary in the directed or coordinated movement of their centrosomes during cell division, compared to the pattern of movement observed in control animals.
Identifier: WBPhenotype:0002074
Parent terms: is a cell physiology phenotype

Genes whose perturbation gives this phenotype (7):
- goa-1 (Guanine nucleotide-binding protein G(o) subunit alpha): (RNAi) WBPaper00053799; (RNAi) WBPaper00049310
- gpa-16 (Guanine nucleotide-binding protein alpha-16 subunit): (RNAi) WBPaper00053799; (RNAi) WBPaper00049310
- lin-5 (Spindle apparatus protein lin-5): (RNAi) WBPaper00049310
- nmy-2 (Myosin-11): (RNAi) WBPaper00049310
- rho-1 (Ras-like GTP-binding protein rhoA): (RNAi) WBPaper00049310
- skp-1 (mammalian SKIP (Ski interacting protein) homolog): (RNAi) WBPaper00045565
- zyg-9 (Zygote defective protein 9): (RNAi) WBPaper00049310
